Gene set: PMC4149353-pone.0102909.s003.xlsx-Cortex PD DOWN-Unnamed 1
Species: Homo sapiens
Database: Enrichr library Rummagene signatures
Study: PMC4149353
Set type: gene sets mined from supplementary tables of open-access papers
Resource: https://rummagene.com/

Labelled down (258):
COL5A1 SMARCA4 GFI1 GATA1 HGF RUNX2 RORA OTUD1 RIPK3 PBX1 ITGA4 MED1 HDAC3 SMAD1 HOXB8 SMAD3 KLF4 NFE2L1 BATF2 NOTCH4 PPARA CNOT7 NTS CREB3L1 CHI3L1
DHRS9 NFIC CD47 RPS6KA1 IKBKG PRNP COL1A1 SP3 TFAP4 CD4 ASAH1 HOXD11 ADAM9 SERPINE1 SMARCA2 TSPAN15 HSD3B1 KHSRP NFE2L3 SRF NFIX MYOD1 MUC1 HOXD13 HOXC11
LDLR MBTPS1 MAFG BACH1 CUX1 CXCR4 ADAM17 EGFR TFEB UFD1 COL4A1 ACE KLF5 GPAT3 KLF6 NFYB AGTR1 HSF4 SERPINB2 MICB SP1 PRKCA ENO3 BACH2 MITF
FGF8 ZNF217 ADAM33 IFNG NHLH2 TJP1 JDP2 SPIB MMP13 STAT5B MMP12 TEAD4 IKBKB NFIA YY1 ARX CSRNP1 BATF3 ITGA8 CYP19A1 MMP17 TWIST1 RARG E2F1 IL3
HDAC1 AGTR2 FOXO1 MFAP5 SPI1 GTF2I HOXC6 CRTC1 ADAMTS1 BATF SHBG ITGB4 SLC8A1 KDM3A ZSCAN20 NFIL3 PAX3 FGF2 ITGB6 ETS2 SELE SOX10 MAP3K3 DAD1 CD82
CREB3 CAMP MYOZ1 MICA CD9 NR3C2 HSF1 PAX5 ITGB3 NFYA APOM EPHX2 ADAM23 DDR1 FOXM1 USF1 MYOG SOX9 STAT1 SOX2 VDR SNAI2 ITGB5 XBP1 EP300
FOXP2 ITGB7 ITGB1 CLN6 TCL1A SMARCB1 TM4SF5 NFYC TCF3 RPS6KA5 ADAM10 STAT3 VIP SUPT4H1 NR4A1 ECEL1 PAX6 IL2 SUPT6H HSPA5 EGR1 MMP14 MLH1 CITED2 IL10
ITGA5 FOXP3 BARX2 TBP A2M CREB1 ETS1 IL23A EHF USF2 TGM2 ARNT ESR2 SOX18 SPDEF CHD8 GRB2 KAT2B NKX2-1 POMC PCSK4 TCF21 ANGEL2 IL5 ZEB1
HDAC7 ICAM1 ERG IRF1 CCL5 NFIB MNT MMP2 HIF1A RARA PECAM1 HOXA2 HSD3B2 HLF DAPK3 COMT TBX2 FOXF2 TREM1 PTPRO PPARG FOXO3 MMP9 ADGRE5 WT1
ETV4 MDM2 CHUK ITGA2B TBX3 SLC2A2 TNF SMAD2 STAT5A IL6 CCL2 CD151 CDH5 SMAD4 ZNF148 FOXC2 SOX3 CD44 FHL2 EPAS1 ADGRE2 JUN VGF RAMP3 NCOR2
AHR PCSK7 GADD45GIP1 MRTFA AGRP TFCP2 PIP5K1A CDX1
